Nif3l1
Mus musculus, miEAA, miRTarBase mature

microRNAs (6):
- mmu-miR-3473c
- mmu-miR-1946b
- mmu-miR-883a-3p
- mmu-miR-3058-5p
- mmu-miR-883b-3p
- mmu-miR-883a-5p
